AKAP4
Homo sapiens, miEAA, miRTarBase mature

microRNAs (2):
hsa-miR-124-3p, hsa-miR-1-3p
